L-alanine transmembrane transport
Rattus norvegicus, Gene Ontology annotations

The directed movement of L-alanine across a membrane by means of some agent such as a transporter or a pore.

Identifier: GO:1904557
Parent terms: is a L-alanine transport; is a L-alpha-amino acid transmembrane transport
Child terms with annotated genes: L-alanine import across plasma membrane (4)
Aspect: biological process
Evidence codes: IEA electronic annotation; ISO sequence orthology; ISS sequence or structural similarity

Genes annotated directly (2):
- Slc38a4 (solute carrier family 38, member 4): involved in, ISS; IEA; ISO
- Slc38a5 (solute carrier family 38, member 5): involved in, ISO

Further genes annotated to more specific terms (3):
Slc1a4, Slc3a2, Slc7a8
